Organism: Mus musculus
Source: Gene Ontology annotations
Aspect: biological process
Evidence codes: IBA biological aspect of ancestor; IDA direct assay; IEA electronic annotation; IEP expression pattern; IGI genetic interaction; IMP mutant phenotype; ISO sequence orthology; ISS sequence or structural similarity; NAS non-traceable author statement

Genes annotated directly (51):
- Wnt2b (wingless-type MMTV integration siteWNT): acts upstream of or within, IEP PMID:23260145
- Mup1 (major urinary protein 1): involved in, IEP PMID:19336396
- Cadps2 (Ca2+-dependent activator protein for secretion 2): acts upstream of or within, IEP PMID:23260145
- Jmy (junction-mediating and regulatory protein): involved in, ISS; ISO
- Pik3c2a (phosphatidylinositol-4-phosphate 3-kinase catalytic subunit type 2 alpha): acts upstream of or within, IGI with Pik3c2b PMID:24098492
- Krt20 (keratin 20): involved in, IDA PMID:16608857
- Map1lc3b (microtubule-associated protein 1 light chain 3 beta): involved in, ISS
- Gcgr (glucagon receptor): acts upstream of or within, IMP (occurs in liver) PMID:23209793
- Cartpt (CART prepropeptide): involved in, IDA PMID:9590691; IEA; ISS; IBA; 1 more
- Tnrc6a (trinucleotide repeat containing 6a): acts upstream of or within, IDA PMID:15494374
- Wrn (Werner syndrome RecQ like helicase): acts upstream of or within, ISO PMID:11420665
- Dsc2 (desmocollin 2): acts upstream of or within, IEP PMID:23260145
- Sirt1 (sirtuin 1): involved in, IMP PMID:15175761
- Tsc2 (TSC complex subunit 2): involved in, IDA PMID:24529379; ISO
- Ppara (peroxisome proliferator activated receptor alpha): involved in, IMP (occurs in liver) PMID:23209793
- Rnase4 (ribonuclease, RNase A family 4): acts upstream of or within, IEP PMID:23260145
- Fnip1 (folliculin interacting protein 1): acts upstream of or within, IMP (occurs in precursor B cell) PMID:22608497
- Pcsk9 (proprotein convertase subtilisin/kexin type 9): involved in, IDA PMID:16407292; ISO; IEA
- Myod1 (myogenic differentiation 1): acts upstream of or within, IDA PMID:19319192
- Dnajc15 (DnaJ heat shock protein family (Hsp40) member C15): acts upstream of or within, IMP PMID:23530063
- Srebf1 (sterol regulatory element binding transcription factor 1): involved in, IDA PMID:16407292; ISO; IEA
- Lamp2 (lysosomal-associated membrane protein 2): involved in, IMP PMID:27628032; IBA
- 4933438K21Rik (RIKEN cDNA 4933438K21 gene): acts upstream of or within, IDA PMID:23260145
- Klf10 (Kruppel-like transcription factor 10): involved in, IDA PMID:20070857
- Mfsd2a (MFSD2 lysolipid transporter A, lysophospholipid): acts upstream of or within, IMP PMID:23209793
- Myh13 (myosin, heavy polypeptide 13, skeletal muscle): acts upstream of or within, IDA PMID:19319192
- Ttc5 (tetratricopeptide repeat domain 5): involved in, IMP PMID:30420355
- Wipi2 (WD repeat domain, phosphoinositide interacting 2): involved in, ISS; ISO
- Tcf7l2 (transcription factor 7 like 2, T cell specific, HMG box): acts upstream of or within, IMP PMID:23260145
- Glul (glutamate-ammonia ligase): acts upstream of or within, IEP PMID:23260145
- Angptl4 (angiopoietin-like 4): involved in, NAS PMID:10862772
- Tsc1 (TSC complex subunit 1): involved in, ISS; ISO
- Pik3c2b (phosphatidylinositol-4-phosphate 3-kinase catalytic subunit type 2 beta): acts upstream of or within, IGI with Pik3c2a PMID:24098492
- Gas6 (growth arrest specific 6): acts upstream of or within, IDA PMID:8336730
- Fbxo22 (F-box protein 22): acts upstream of or within, IDA PMID:19319192
- Prkaa1 (protein kinase, AMP-activated, alpha 1 catalytic subunit): acts upstream of or within, ISO | involved in, IEA; ISO
- Atg7 (autophagy related 7): acts upstream of or within, IMP PMID:22496425 | involved in, ISS; IEA; ISO
- Wnt9b (WNT family member 9B): acts upstream of or within, IEP PMID:23260145
- Atg4b (autophagy related 4B, cysteine peptidase): involved in, IMP PMID:25578879
- Eif2ak4 (eukaryotic translation initiation factor 2 alpha kinase 4): acts upstream of or within, IDA PMID:15937339
- Fcor (Foxo1 corepressor): involved in, IDA PMID:22510882
- Ctsl (cathepsin L): involved in, ISS
- Foxa3 (forkhead box A3): acts upstream of or within, IMP PMID:11546810
- Wnt4 (WNT family member 4): acts upstream of or within, IEP PMID:23260145
- Pik3c3 (phosphatidylinositol 3-kinase catalytic subunit type 3): acts upstream of or within, IMP PMID:24098492
- Gba1 (glucosylceramidase beta 1): involved in, IMP (occurs in midbrain; occurs in neuron) PMID:23707074
- Atg5 (autophagy related 5): acts upstream of or within, IMP PMID:22496425
- Inhbb (inhibin beta-B): involved in, IEP PMID:19491194
- Rraga (Ras-related GTP binding A): involved in, IMP PMID:23263183; IBA
- Gas2l1 (growth arrest-specific 2 like 1): involved in, IDA PMID:12584248
- Atg14 (autophagy related 14): involved in, IBA; IEA; ISO

Genes annotated directly: involved in, ISS; IEA; ISO (14):
Alb, Flcn, Foxo1, Nupr2, Pdk4, Ripor1, Stk24, Stk26, Tbc1d7, Tfeb, Wdr45, Wdr45b, Wipi1, Yme1l1

Genes annotated directly: involved in, IEA; ISO (4):
- Lrrk2 (leucine-rich repeat kinase 2)
- Mtor (mechanistic target of rapamycin kinase)
- Srebf2 (sterol regulatory element binding factor 2)
- Zfyve1 (zinc finger, FYVE domain containing 1)

Genes annotated directly: involved in, IEA (4):
Ppm1d, Sfrp1, Bmpr2, Ambra1

Genes annotated directly: involved in, IBA (11):
Pak1, Pak2, Pak3, Pak4, Pak5, Pak6, Rptor, Rragb, Rragc, Rragd, Vps41

Genes annotated directly: acts upstream of or within, ISO (6):
Akt1 Atxn3 Ehmt2 Prkaa2 Rnf152 Usp4

Genes annotated directly: involved in, ISO (4):
- Fads1 (fatty acid desaturase 1)
- Clec16a (C-type lectin domain family 16, member A)
- Map1lc3a (microtubule-associated protein 1 light chain 3 alpha)
- Elapor1 (endosome-lysosome associated apoptosis and autophagy regulator 1)

Further genes annotated to more specific terms (112):
4921509C19Rik, Aldoa, Asns, Atf2, Atf3, Atf4, Axin1, Bcl2, Becn1, Becn2, Bhlha15, Castor1, Cdkn1a, Chka, Comt, Cpeb4, Cul3, Depdc5, Eif2ak2, Eif2ak3, Eif2s1, Fas, Fos, Foxo3, Gabarap,
Gabarapl1, Gabarapl2, Gck, Gcn1, Gpr155, Higd1a, Hmox2, Hnrnpa1, Hnrnpl, Hrk, Hspa5, Ifi207, Impact, Itfg2, Jun, Kat5, Kics2, Klhl22, Kptn, Lars1, Map3k5, Mapk1, Mapk3, Mapk8, Mat2a,
Mcu, Micu1, Mios, Mtmr3, Mybbp1a, Nfe2l2, Nprl2, Nprl3, Nuak2, Pck1, Pick1, Pik3r4, Pim1, Plin2, Plin3, Pmaip1, Prkag1, Prkag2, Prkag3, Prkch, Prkd1, Prmt1, Psenen, Rbx1, Rnf167,
Rps25, Rrp8, Samtor, Sar1a, Sar1b, Seh1l, Sesn1, Sesn2, Sesn3, Sh3glb1, Slc2a1, Slc34a1, Slc38a2, Slc38a3, Slc39a4, Slc39a5, Slc7a5, Slco2b1, Smdt1, Stambpl1, Stk11, Suv39h1, Szt2, Tbl2, Tnfrsf11a,
Trim32, Trp53, Tulp3, Ucp2, Ulk1, Upp1, Wdr24, Wdr59, Xbp1, Ywhag, Ywhaz, Zc3h12a

GO term: cellular response to starvation
Any process that results in a change in state or activity of a cell (in terms of movement, secretion, enzyme production, gene expression, etc.) as a result of deprivation of nourishment.
Identifier: GO:0009267
Parent terms: is a cellular response to nutrient levels; is a cellular response to stress; is a response to starvation
Child terms with annotated genes: cellular response to nitrogen starvation (9); cellular response to iron ion starvation (2); cellular response to phosphate starvation (2); cellular response to amino acid starvation (66); cellular response to zinc ion starvation (5); cellular response to glucose starvation (57); cellular response to potassium ion starvation (4); regulation of translational initiation in response to starvation (1); cellular response to calcium ion starvation (4)
